Organism: Rattus norvegicus
Source: Gene Ontology annotations
Aspect: biological process
Evidence codes: IBA biological aspect of ancestor; IDA direct assay; IEA electronic annotation; IEP expression pattern; IMP mutant phenotype; ISO sequence orthology; ISS sequence or structural similarity; TAS traceable author statement

Genes annotated directly (13):
- Ccnb1 (cyclin B1): involved in, IMP PMID:15291744
- Ereg (epiregulin): involved in, IDA PMID:15459120
- Mxd3 (Max dimerization protein 3): involved in, ISO
- Mos (MOS proto-oncogene, serine/threonine kinase): involved in, ISS; ISO
- Pde3a (phosphodiesterase 3A): acts upstream of or within, ISO | involved in, IEP PMID:11673261; TAS PMID:11673261
- Insl3 (insulin-like 3): involved in, IDA PMID:15123806
- Zar1l (zygote arrest 1-like): involved in, IBA; ISO
- Rab24 (RAB24, member RAS oncogene family): involved in, ISO
- Pabpc1l (poly(A) binding protein, cytoplasmic 1-like): acts upstream of or within, ISO | involved in, IBA; IEA; ISO
- Zar1 (zygote arrest 1): involved in, ISS; IBA; IEA; ISO
- Washc1 (WASH complex subunit 1): involved in, ISO
- Rxfp2 (relaxin family peptide receptor 2): involved in, IDA PMID:15123806
- Ptk2b (protein tyrosine kinase 2 beta): involved in, IMP PMID:17127746

Genes annotated directly: acts upstream of or within, ISO (10):
Asb7, Brca2, Cdc25b, Dazl, Dmc1, Fbxo5, Foxo3, Rec8, Rps6ka2, Trip13

Genes annotated directly: involved in, IEA; ISO (4):
Washc5, Tut4, Tut7, Ythdf2

Further genes annotated to more specific terms (6):
- Cdk1 (cyclin-dependent kinase 1)
- Edn1 (endothelin 1)
- Ednra (endothelin receptor type A)
- Lsm14b (LSM family member 14B)
- Nppc (natriuretic peptide C)
- Npr2 (natriuretic peptide receptor 2)

GO term: oocyte maturation
A developmental process, independent of morphogenetic (shape) change, that is required for an oocyte to attain its fully functional state. Oocyte maturation commences after reinitiation of meiosis commonly starting with germinal vesicle breakdown, and continues up to the second meiotic arrest prior to fertilization.
Identifier: GO:0001556
Parent terms: is a developmental process involved in reproduction; is a cell maturation; part of oocyte development
Child terms with annotated genes: meiotic cell cycle process involved in oocyte maturation (7)
